Unknown (part 2 of 2)
Caenorhabditis elegans, WormCat

Genes, continued:
K08F4.12 K08F8.15 K08F8.7 K08F9.3 K08H10.10 K08H2.10 K08H2.2 K08H2.4 K08H2.7 K09A9.8 K09B11.4 K09B3.1 K09C4.10 K09C4.7 K09C4.9 K09C6.10 K09C6.3 K09C8.2 K09C8.7 K09C8.8 K09C8.9 K09D9.1 K09D9.14 K09D9.3 K09D9.9
K09E2.1 K09E2.2 K09E2.3 K09E3.2 K09E9.3 K09E9.7 K09F5.1 K09F5.4 K09F6.11 K09F6.13 K09F6.15 K09F6.4 K09F6.6 K09F6.7 K09G1.1 K09H11.11 K09H11.15 K09H11.6 K09H11.9 K09H9.1 K09H9.5 K09H9.7 K09H9.9 K10B2.4 K10B4.3
K10C2.12 K10C2.14 K10C2.2 K10C2.6 K10C2.8 K10C8.4 K10C9.1 K10C9.4 K10D11.4 K10D11.7 K10D2.8 K10D3.6 K10D3.8 K10D6.4 K10F12.6 K10F12.7 K10G4.10 K10G4.15 K10G4.16 K10G6.9 K10G9.2 K10H10.10 K10H10.12 K10H10.13 K10H10.5
K10H10.6 K10H10.9 K11D12.14 K11D12.8 K11G12.6 K11H12.1 K11H12.10 K11H12.11 K11H3.5 K11H3.8 K12B6.11 K12B6.4 K12B6.9 K12C11.5 K12D12.4 K12D9.1 K12H4.5 K12H4.6 K12H6.10 K12H6.12 K12H6.4 K12H6.5 K12H6.6 K12H6.8 K12H6.9
kcmf-1 kel-20 kola-1 kola-5 krr-1 kup-1 kxd-1 lea-1 lect-2 lelo-4 lem-4 lep-2 lgl-1 lido-12 lido-18 lido-6 lin-52 lin-7 lir-1 lmbr-1 lmd-1 lmd-2 lntl-1 lpd-2 lpd-8
lpd-9 lrch-1 lron-1 lron-10 lron-12 lron-13 lron-15 lron-2 lron-3 lron-4 lron-6 lron-7 lron-8 lrx-1 lst-1 lst-2 lst-6 lsy-13 ltd-1 lurp-1 lurp-2 lurp-3 lury-1 M01A8.1 M01B12.4
M01B2.10 M01B2.12 M01B2.13 M01B2.8 M01D1.12 M01E10.3 M01E5.3 M01E5.4 M01G12.10 M01G12.14 M01G12.2 M01G12.5 M01G12.7 M01G4.1 M01G5.1 M01H9.10 M01H9.2 M01H9.5 M02B1.3 M02B7.7 M02D8.7 M02E1.1 M02E1.3 M02E1.4 M02F4.1
M02F4.2 M02G9.4 M03A8.3 M03B6.4 M03B6.5 M03C11.3 M03C11.6 M03C11.9 M03E7.3 M03F4.4 M03F4.6 M03F8.5 M04C3.1 M04C3.5 M04C7.3 M04C7.4 M04C9.4 M04D5.3 M04D8.4 M04D8.8 M04F3.5 M04G7.1 M04G7.5 M05B5.7 M05D6.2
M05D6.5 M05D6.8 M05D6.9 M106.2 M106.8 M110.3 M110.8 M110.9 M117.3 M151.1 M151.2 M151.3 M153.3 M153.5 M162.15 M163.10 M163.11 M163.5 M163.6 M163.7 M163.8 M163.9 M176.10 M176.16 M176.5
M18.3 M18.6 M195.4 M199.134 M199.135 M199.136 M199.7 M199.8 M199.9 M28.2 M28.9 M57.1 M6.4 M60.6 M7.12 M7.8 M70.1 M70.2 M70.3 M70.5 M88.3 M88.4 mab-10 mab-20 madf-1
madf-10 madf-11 madf-2 madf-3 madf-4 madf-5 madf-6 madf-8 maea-1 mage-1 malt-1 mam-1 mam-4 mam-5 mam-7 mam-8 marb-1 marc-1 marc-3 math-1 math-10 math-13 math-15 math-16 math-17
math-2 math-21 math-23 math-25 math-28 math-29 math-3 math-31 math-39 math-40 math-41 math-42 math-44 math-45 math-46 math-48 math-49 math-5 math-50 math-6 math-7 math-8 math-9 mau-8 mbr-1
mcd-1 mdss-1 mdt-28 mec-19 meg-2 meg-4 meic-1 mesp-1 mif-2 mif-3 mif-4 mig-18 mig-39 miga-1 mina-1 mjl-1 mlp-1 mlt-11 mlt-2 mlt-4 mltn-10 mltn-11 mltn-13 mltn-2 mltn-3
mltn-4 mltn-5 mltn-6 mltn-7 mltn-8 mma-1 mnr-1 moag-4 mob-4 molo-1 mpdu-1 mpz-3 mpz-5 mpz-6 mrpl-42 msa-1 msd-1 msd-2 msd-3 msd-4 msrp-7 mtcl-1 mtig-1 mtpn-1 mtre-1
mtrf-1L mtx-1 mtx-2 mut-15 mvb-12 myrf-2 nasp-2 nccd-1 ndg-4 ndrr-1 ndrr-2 nduf-11 nefr-1 neto-1 nft-1 nhj-1 nhr-235 nhr-244 nhr-249 nhr-259 nhr-263 nhr-280 nhr-282 nhr-288 nish-1
nlf-1 nlp-101 nlp-119 nlp-49 nlp-88 nlp-90 nlp-91 nlp-99 nlr-1 nmtn-1 noa-1 noca-2 nonu-1 nosr-1 npp-24 npp-26 nra-2 nra-3 nrps-1 nrsn-1 nspa-1 nspa-10 nspa-3 nspa-6 nspa-7
nspb-1 nspb-10 nspb-11 nspb-2 nspb-5 nspb-8 nspb-9 nspc-1 nspc-12 nspc-15 nspc-16 nspc-17 nspc-18 nspc-19 nspc-2 nspc-3 nspc-4 nspc-5 nspc-6 nspc-7 nspc-9 nspd-8 nspd-9 nspe-3 nspe-4
nspe-8 nspf-1 nspf-2 nspf-3 nspg-1 nspg-3 nspg-4 nspg-5 nspg-6 nspg-9 nsph-3.1 nsph-3.2 nsph-4.1 nsph-4.3 nssp-10 nssp-13 nssp-14 nssp-17 nssp-18 nssp-2 nssp-20 nssp-21 nssp-23 nssp-24 nssp-29
nssp-3 nssp-30 nssp-32 nssp-33 nssp-34 nssp-35 nssp-37 nssp-38 nssp-4 nssp-40 nssp-42 nssp-44 nssp-45 nssp-47 nssp-48 nssp-49 nssp-5 nssp-50 nssp-53 nssp-54 nssp-55 nssp-56 nssp-57 nssp-58 nssp-59
nssp-6 nssp-60 nssp-61 nssp-62 nssp-63 nssp-64 nssp-65 nssp-66 nssp-67 nssp-68 nssp-7 nssp-70 nssp-71 nssp-72 nssp-73 nssp-74 nssp-75 nssp-76 nssp-78 nssp-8 nssp-80 nssp-81 nssp-82 nssp-83 nssp-84
nssp-87 nssp-88 nssp-90 nssp-91 ntc-1 numr-1 numr-2 nxnr-1 ocam-1 oef-1 ogr-2 oig-1 oig-2 oig-3 oig-5 oig-8 osgn-1 osp-1 oxy-5 pacl-1 pacs-1 pad-1 pals-1 pals-10 pals-11
pals-12 pals-13 pals-14 pals-15 pals-16 pals-17 pals-18 pals-19 pals-2 pals-20 pals-21 pals-23 pals-24 pals-25 pals-27 pals-28 pals-29 pals-3 pals-30 pals-31 pals-34 pals-38 pals-39 pals-4 pals-40
pals-6 pals-7 pals-8 pals-9 paml-1 paml-2 paxt-1 pcmd-1 pcrg-1 pdf-1 pdtf-1 pdzd-8 peel-1 pelo-1 penr-1 pes-10 pfd-1 pfd-2 pfd-3 pfd-4 pfd-5 pfd-6 pfs-2 phaf-1 phat-1
phat-2 phat-3 phat-4 phat-5 phat-6 phat-7 phat-8 phf-30 phf-31 phf-32 phf-33 phf-34 phf-5 phg-1 phip-1 picc-1 pid-1 pigx-1 pin-2 pkhm-2 pks-1 plrg-1 pmlr-1 pmpl-1 pqe-1
prcc-1 prel-1 prp-40 psa-3 ptp-10 pud-1.1 pud-1.2 pud-2.1 pud-2.2 pudl-1 pudl-2 pugs-1 pugs-10 pugs-2 pugs-3 pugs-4 pugs-6 pugs-7 pugs-9 pxd-1 pyt-1 R01B10.2 R01E6.5 R01H2.1 R01H2.7
R01H2.8 R02D1.2 R02D5.10 R02D5.24 R02D5.4 R02D5.7 R02D5.9 R02E12.5 R02E4.1 R02E4.2 R02F11.10 R02F11.11 R02F11.2 R02F11.9 R02F2.10 R02F2.6 R03A10.5 R03D7.15 R03G5.6 R03G8.1 R03G8.3 R03H10.11 R03H10.2 R03H10.4 R03H10.5
R04A9.1 R04A9.3 R04A9.6 R04B5.7 R04D3.2 R04E5.7 R04E5.8 R04E5.9 R04F11.5 R05A10.1 R05A10.2 R05A10.4 R05A10.7 R05A10.8 R05C11.2 R05C11.4 R05D3.3 R05D3.9 R05D7.1 R05D7.7 R05D8.11 R05G6.1 R05G6.3 R05G9.1 R05G9.5
R05G9R.1 R05H11.2 R05H5.7 R06A10.1 R06A10.5 R06B10.7 R06B9.5 R06C1.6 R06F6.12 R06F6.14 R07A4.2 R07A4.3 R07A4.4 R07B1.5 R07B1.6 R07B1.9 R07C12.3 R07D5.2 R07E3.6 R07E3.7 R07E4.1 R07E5.11 R07E5.17 R07E5.19 R07E5.5
R07G3.8 R07H5.11 R07H5.16 R07H5.9 R08A2.5 R08A2.7 R08A2.9 R08C7.1 R08C7.11 R08C7.12 R08D7.4 R08E3.3 R08E5.4 R08F11.7 R08H2.10 R09A8.1 R09A8.5 R09A8.9 R09E10.2 R09E10.8 R09F10.3 R09H10.2 R09H10.3 R09H10.5 R09H10.6
R09H10.7 R09H3.2 R102.1 R102.11 R102.2 R102.6 R105.1 R105.5 R107.9 R10A10.1 R10D12.13 R10D12.7 R10D12.8 R10E11.5 R10E11.9 R10E4.1 R10E4.6 R10E4.7 R10E8.1 R10E8.2 R10E9.3 R10E9.4 R10F2.4 R10H1.1 R10H10.4
R10H10.7 R11.3 R11A5.3 R11D1.1 R11D1.13 R11D1.2 R11D1.3 R11D1.4 R11D1.7 R11E3.19 R11G1.1 R11G10.3 R11G10.4 R11G11.16 R11H6.2 R11H6.5 R12B2.13 R12B2.6 R12B2.7 R12B2.8 R12C12.7 R12E2.13 R12E2.7 R12H7.4 R13A1.1
R13A1.10 R13A5.7 R13D11.10 R13D11.3 R13H4.7 R144.10 R144.19 R148.3 R148.4 R155.5 R160.10 R160.2 R160.4 R160.5 R160.6 R166.3 R186.8 R193.1 R193.3 R31.2 R52.4 R52.5 R52.6 R53.5 R53.8
rbc-2 rcat-1 rde-10 rdl-1 rdy-2 reps-1 ret-1 rexd-1 rgba-1 ril-1 ril-2 rmif-2 rml-5 rotr-1 rpi-1 rpy-1 rsd-2 rsd-6 rsr-2 rsu-1 rsy-1 rtkn-1 ruvb-1 sam-4 sav-1
sax-2 sbsp-1 scl-19 scvp-1 sdz-1 sdz-23 sdz-24 sdz-25 sdz-26 sdz-30 sdz-31 sdz-34 sdz-38 sec-16A.2 sel-7 sel-9 semi-1 semo-1 sepa-1 seu-1 sftd-3 sgcb-1 sgnh-1 sgo-1 sgt-1
shc-1 shc-3 sid-5 sike-1 simr-1 sipa-1 skpo-2 skpo-3 slcr-46.3 sld-2 slfl-3 slfl-4 slmp-1 slr-2 smex-1 smex-2 smgl-1 smk-1 smoc-1 smr-1 sna-3 snet-1 snpc-1.3 snu-66 soap-1
somi-1 sor-1 sor-3 sorf-1 sorf-2 sosi-1 spat-2 spe-17 spe-26 spe-27 spe-36 spe-39 spe-40 spe-43 spe-45 spe-46 spe-48 spe-51 spex-1 spig-1 spig-11 spig-14 spig-18 spig-3 spig-5
spig-8 spig-9 spot-1 spp-11 spp-21 spp-22 spp-24 spp-25 spp-26 spp-27 spp-29 spp-30 spsb-2 spsp-1 sqst-5 srap-1 srd-54 sre-10 sre-48 srf-2 srh-17 srh-2 srh-85 sri-72 srlf-10
srlf-11 srlf-12 srlf-13 srlf-14 srlf-15 srlf-16 srlf-17 srlf-18 srlf-2 srlf-20 srlf-21 srlf-22 srlf-23 srlf-26 srlf-27 srlf-29 srlf-3 srlf-30 srlf-31 srlf-32 srlf-33 srlf-34 srlf-4 srlf-5 srlf-9
srr-10 srr-6 srt-2 srt-42 srt-50 srz-8 srz-9 ssp-10 ssp-11 ssp-16 ssp-19 ssp-28 ssp-31 ssp-32 ssp-34 ssp-36 ssp-9 ssq-1 sssh-1 ssu-2 sth-1 stha-3 stl-1 sto-3 sto-4
sto-5 strl-1 suco-1 sue-1 suex-1 sup-35 sup-46 supr-1 sups-1 swah-1 swan-1 swan-2 swd-2.2 sydn-1 sym-3 sym-4 symk-1 syp-4 syp-5 syp-6 szy-4 T01A4.9 T01B10.5 T01B4.3 T01B6.1
T01B7.13 T01C1.4 T01C4.8 T01C8.2 T01D1.5 T01D1.7 T01D1.8 T01D3.3 T01D3.6 T01E8.1 T01G1.2 T01H10.11 T01H3.2 T01H3.3 T01H3.5 T02B11.6 T02B11.8 T02C5.1 T02D1.7 T02D1.9 T02E1.2 T02E1.8 T02E9.6 T02G5.15 T02G6.3
T02G6.4 T02G6.6 T02H6.10 T02H6.3 T02H6.4 T02H6.6 T02H6.8 T02H6.9 T03D3.5 T03D8.8 T03E6.8 T03F6.10 T03F6.4 T03F6.7 T03F7.5 T03F7.6 T03G11.10 T03G11.9 T03G6.7 T04A11.2 T04A11.4 T04A11.5 T04A6.1 T04A6.2 T04A8.13
T04A8.18 T04B2.8 T04B8.1 T04C10.11 T04C10.3 T04C12.1 T04C12.11 T04C12.33 T04C12.8 T04C12.9 T04C4.3 T04C9.3 T04D3.1 T04F3.1 T04F3.4 T04F3.5 T04F8.3 T04F8.9 T04G9.6 T04H1.12 T04H1.13 T05A10.6 T05A12.3 T05A7.11 T05A7.13
T05A7.3 T05A8.11 T05A8.2 T05A8.6 T05A8.7 T05A8.8 T05B11.7 T05B4.10 T05B4.12 T05B4.13 T05B4.9 T05B9.2 T05C1.1 T05C1.5 T05C12.11 T05C12.15 T05C12.8 T05C12.9 T05C3.2 T05C7.4 T05C7.5 T05C7.7 T05C7.8 T05C7.9 T05E12.8
T05E12.9 T05F1.15 T05F1.2 T05F1.4 T05F1.7 T05G5.1 T05G5.4 T05H10.8 T05H4.15 T05H4.3 T06A10.106 T06A10.107 T06C12.12 T06C12.14 T06C12.9 T06D10.3 T06D10.8 T06D4.2 T06D4.6 T06D8.10 T06E4.21 T06E6.1 T06E8.2 T06E8.8 T06G6.3
T06G6.4 T06G6.5 T07A5.4 T07A5.7 T07A9.15 T07C12.10 T07C4.12 T07D10.1 T07D10.3 T07D3.2 T07D4.2 T07E3.2 T07F10.5 T07F8.1 T07G12.3 T07H3.10 T07H3.7 T07H3.8 T08A9.13 T08B1.4 T08B2.11 T08B2.12 T08B2.15 T08B2.4 T08B6.1
T08D10.3 T08D10.4 T08D10.5 T08D2.4 T08D2.6 T08E11.8 T08G11.2 T08G2.2 T08G3.11 T08G3.6 T08G5.15 T08G5.2 T09A12.8 T09A5.14 T09A5.15 T09B9.4 T09B9.5 T09D3.3 T09D3.8 T09D3.9 T09E8.4 T09F3.4 T09F3.5 T09F3.7 T09F5.2
T09F5.20 T10B10.4 T10B10.9 T10B11.4 T10B11.8 T10B5.3 T10B5.7 T10B5.8 T10B9.14 T10C6.15 T10C6.16 T10C6.7 T10D4.1 T10D4.11 T10D4.15 T10D4.6 T10D4.7 T10E9.5 T10G3.1 T10G3.2 T10G3.4 T10G3.8 T10H9.8 T11F8.12 T11F8.5
T11F9.10 T11F9.21 T11F9.22 T11F9.7 T11G6.5 T12A2.5 T12A2.6 T12A7.10 T12A7.6 T12A7.9 T12D8.10 T12D8.9 T12F5.2 T12G3.11 T12G3.2 T12G3.4 T12G3.6 T13A10.2 T13A10.64 T13C2.2 T13C2.3 T13C2.7 T13C5.10 T13C5.2 T13C5.3
T13C5.7 T13C5.9 T13F3.4 T13G4.1 T13G4.5 T13G4.7 T13H5.8 T14B1.1 T14B4.19 T14B4.20 T14B4.8 T14E8.2 T14G11.1 T14G12.11 T14G12.12 T14G12.6 T15B12.1 T15B7.15 T15B7.8 T15D6.11 T15D6.8 T15D6.9 T16A1.10 T16A1.4 T16A1.5
T16D1.1 T16G1.13 T16G1.18 T16G1.3 T16G1.6 T16G12.10 T16G12.12 T16G12.6 T16G12.9 T16H12.1 T16H12.13 T16H12.3 T16H12.9 T17A3.12 T18D3.5 T18D3.6 T19A6.1 T19B10.12 T19B10.2 T19B10.5 T19C3.6 T19C4.24 T19D12.10 T19D2.13 T19D2.3
T19D7.5 T19E7.6 T19H12.12 T19H12.15 T19H12.2 T19H12.3 T19H5.4 T19H5.7 T20B12.5 T20B12.7 T20B3.14 T20B5.2 T20B6.2 T20D3.14 T20D3.6 T20D4.15 T20D4.19 T20D4.3 T20D4.7 T20F10.2 T20F5.7 T20F5.8 T20F7.1 T20G5.9 T20H9.6
T21B4.15 T21C12.8 T21C9.11 T21C9.13 T21D12.14 T21D9.2 T21E8.4 T21E8.6 T21E8.7 T21H3.1 T21H3.5 T22A3.12 T22B2.2 T22B2.3 T22B2.5 T22B7.22 T22B7.8 T22C1.11 T22C1.12 T22C1.5 T22C8.4 T22C8.6 T22D1.17 T22D1.18 T22E5.6
T22F3.10 T22F3.7 T22F3.8 T22F7.4 T22H2.4 T23B3.1 T23B3.8 T23B5.3 T23B5.4 T23B5.6 T23B7.2 T23C6.4 T23D5.3 T23D8.3 T23E1.1 T23E1.3 T23E7.2 T23F11.11 T23F11.4 T23F2.4 T23F2.5 T23G11.10 T23G11.11 T23G11.4 T23G11.7
T23G4.127 T24A6.1 T24A6.17 T24A6.20 T24A6.7 T24C12.1 T24C2.3 T24C2.5 T24C4.3 T24D1.7 T24D3.2 T24D5.1 T24D5.2 T24D5.3 T24D5.5 T24D5.6 T24D8.6 T24E12.1 T24E12.10 T24E12.12 T24E12.13 T24E12.2 T24E12.3 T24E12.6 T24F1.7
T24G10.2 T24H10.5 T24H7.2 T24H7.8 T25B2.1 T25B2.3 T25B2.4 T25B6.1 T25B6.3 T25B6.4 T25B6.5 T25B6.6 T25B9.11 T25B9.12 T25B9.3 T25B9.8 T25D1.1 T25D1.2 T25D1.3 T25E12.14 T25E12.16 T25E4.2 T25F10.1 T25F10.4 T25G12.11
T25G12.13 T25G12.6 T25G3.1 T26A5.6 T26A8.3 T26C11.2 T26C11.3 T26C11.4 T26C11.8 T26C11.9 T26C12.1 T26C12.2 T26E3.10 T26E3.4 T26E3.5 T26E4.10 T26E4.18 T26E4.2 T26E4.7 T26E4.9 T26G10.4 T26G10.8 T26G10.9 T26H10.2 T26H5.10
T26H5.11 T26H5.14 T27A1.1 T27A1.2 T27A10.5 T27A10.6 T27A3.8 T27A8.5 T27A8.7 T27C10.8 T27C10.9 T27D12.6 T27E4.1 T27E4.7 T27E7.5 T27E7.9 T27F6.10 T27F7.12 T28A11.18 T28A11.22 T28A11.25 T28A11.3 T28A11.4 T28B8.1 T28C12.15
T28C6.10 T28C6.11 T28C6.7 T28C6.8 T28D6.4 T28D6.5 T28D6.6 T28D9.1 T28D9.11 T28D9.16 T28F2.2 T28F3.11 T28F4.1 T28F4.4 T28F4.8 T28H10.2 T28H11.8 taap-1 tag-115 tag-164 tag-18 tag-234 tag-244 tag-250 tag-266
tag-272 tag-278 tag-280 tag-294 tag-297 tag-30 tag-322 tag-342 talp-3 tass-1 tax-6 tbc-10 tbc-12 tbc-14 tbc-19 tbc-3 tbc-6 tbc-9 tcab-1 tctn-1 test-1 tex-2 tgn-38 thn-3 thn-4
thn-5 thn-6 thum-3 tli-1 tmem-24 tmie-1 tmyb-1 toca-1 toca-2 toe-1 toe-2 tofu-4 tos-1 tpan-1 trak-1 trap-3 trd-1 trh-1 trpl-3 trpp-4 try-11 try-13 tsct-1 tspo-1 ttc-17
ttc-37 ttc-5 ttc-7 ttr-10 ttr-11 ttr-13 ttr-18 ttr-19 ttr-22 ttr-28 ttr-32 ttr-33 ttr-34 ttr-35 ttr-38 ttr-39 ttr-40 ttr-41 ttr-42 ttr-43 ttr-45 ttr-46 ttr-47 ttr-48 ttr-49
ttr-51 ttr-53 ttr-55 ttr-56 ttr-57 ttr-58 ttr-7 tub-2 txbp-3 txdc-15 txt-10 txt-11 txt-12 txt-13 txt-19 txt-3 txt-5 txt-7 ufbp-1 ufl-1 ule-2 ule-3 unc-132 urm-1 vab-23
vacl-14 VC5.2 vet-2 vrp-1 vtip-1 vwa-8 VZK822L.2 W01A8.8 W01B6.4 W01C8.5 W01D2.6 W01H2.2 W02B12.13 W02B12.16 W02B3.3 W02B3.7 W02B8.1 W02D3.13 W02D7.11 W02D7.12 W02D7.4 W02D7.9 W02D9.4 W02D9.8 W02D9.9
W02F12.8 W02H3.3 W02H5.11 W02H5.16 W02H5.19 W02H5.2 W03B1.3 W03C9.2 W03D8.1 W03D8.14 W03D8.7 W03F11.5 W03F8.4 W03F8.6 W03F9.11 W03F9.2 W03G1.5 W03G1.8 W03G9.10 W03G9.9 W03H9.1 W03H9.2 W04A4.3 W04A4.6 W04A8.1
W04A8.3 W04A8.6 W04A8.9 W04B5.6 W04C9.2 W04C9.6 W04C9.9 W04D12.1 W04E12.3 W04E12.9 W04G3.11 W04G3.12 W04G3.13 W04G3.7 W04G5.16 W04G5.3 W04G5.4 W04G5.7 W04G5.8 W04G5.9 W04H10.1 W04H10.2 W04H10.5 W04H10.6 W05B10.3
W05B10.4 W05B10.6 W05E10.2 W05E10.5 W05F2.3 W05F2.4 W05F2.6 W05F2.7 W05F2.8 W05G11.2 W05H12.1 W05H12.4 W05H5.2 W05H7.1 W05H7.2 W05H9.2 W06A11.1 W06A11.4 W06A7.2 W06D11.1 W06D11.2 W06D11.3 W06D11.5 W06D12.6 W06G6.10
W06G6.11 W06G6.12 W06G6.15 W06G6.17 W06G6.2 W06G6.20 W06G6.21 W06G6.9 W06H8.2 W06H8.6 W07A12.4 W07E6.5 W07G1.1 W07G1.7 W07G4.1 W07G4.5 W07G4.7 W07G4.8 W08A12.2 W08E12.4 W08E12.5 W08E12.7 W08E12.9 W08E3.4 W08F4.1
W08F4.11 W08F4.13 W08F4.3 W08F4.5 W08F4.7 W08G11.3 W09B6.4 W09B7.1 W09B7.2 W09B7.3 W09C2.10 W09C2.7 W09C2.8 W09C2.9 W09C3.3 W09C3.8 W09C5.12 W09D6.5 W09G10.9 W09G12.10 W09G12.6 W09G12.8 W09G3.6 W09G3.7 W09G3.8
W09H1.3 W09H1.4 W10C6.2 W10C8.6 W10D9.1 W10D9.3 W10G11.1 W10G11.19 W10G11.2 W10G11.4 W10G6.1 W10G6.6 wac-1.2 wbp-2 wdfy-2 wdfy-3 wdr-12 wdr-20 wdr-31 wdr-46 wdr-48 wdr-54 wdr-60 wdr-62 wdr-83
wrb-1 wshc-2 wshc-4 wshc-5 xbx-3 xbx-4 xbx-5 xbx-9 xpo-7 xtr-1 xtr-2 Y102A11A.2 Y102A5C.27 Y102A5C.4 Y102A5C.40 Y102E9.3 Y102E9.5 Y102E9.6 Y102F5A.1 Y104H12D.2 Y105C5A.10 Y105C5A.1268 Y105C5A.1269 Y105C5A.1270 Y105C5A.1272
Y105C5A.1273 Y105C5A.1274 Y105C5A.1285 Y105C5A.15 Y105C5A.17 Y105C5A.26 Y105C5A.508 Y105C5A.9 Y105C5B.1 Y105C5B.1413 Y105C5B.1418 Y105C5B.19 Y105C5B.8 Y105E8A.11 Y105E8A.28 Y105E8A.32 Y105E8B.11 Y105E8B.6 Y106G6D.6 Y106G6E.8 Y106G6H.1 Y106G6H.14 Y106G6H.16 Y106G6H.6 Y110A2AL.1
Y110A2AL.10 Y110A2AL.2 Y110A2AL.5 Y110A2AL.6 Y110A2AL.7 Y110A7A.21 Y110A7A.7 Y111B2A.27 Y113G7A.12 Y113G7A.13 Y113G7A.14 Y113G7A.16 Y113G7A.22 Y113G7B.27 Y113G7B.28 Y116A8A.150 Y116A8A.2 Y116A8A.6 Y116A8A.7 Y116A8B.1 Y116A8B.4 Y116A8C.29 Y116A8C.3 Y116A8C.33 Y116A8C.43
Y116A8C.44 Y116A8C.463 Y116A8C.465 Y116A8C.467 Y116A8C.468 Y116A8C.469 Y116A8C.470 Y116A8C.49 Y116F11A.3 Y116F11A.6 Y116F11B.13 Y116F11B.14 Y116F11B.17 Y116F11B.2 Y116F11B.6 Y119C1A.1 Y119C1B.10 Y119C1B.11 Y119C1B.12 Y11D7A.19 Y11D7A.5 Y11D7A.8 Y12A6A.1 Y13C8A.1 Y14H12A.1
Y14H12A.2 Y15E3A.3 Y15E3A.5 Y17D7B.10 Y17D7B.3 Y17D7C.1 Y17D7C.2 Y17D7C.6 Y17G7B.17 Y17G7B.19 Y17G7B.21 Y17G7B.23 Y17G9A.2 Y17G9A.3 Y17G9B.11 Y17G9B.2 Y18D10A.2 Y18D10A.26 Y18D10A.3 Y18D10A.4 Y18H1A.15 Y18H1A.18 Y18H1A.2 Y18H1A.4 Y18H1A.8
Y19D10A.1 Y19D10A.11 Y19D10A.17 Y19D10A.2 Y19D10A.4 Y19D10A.5 Y19D10B.8 Y19D2B.2 Y1B5A.1 Y20C6A.4 Y20F4.4 Y20F4.8 Y22D7AL.1 Y22D7AL.10 Y22D7AL.12 Y22D7AL.13 Y22D7AL.3 Y22D7AL.4 Y22D7AL.6 Y22D7AL.9 Y22D7AR.14 Y22D7AR.2 Y22D7AR.3 Y22F5A.11 Y23H5A.2
Y23H5A.8 Y23H5B.12 Y23H5B.3 Y24D9A.6 Y25C1A.14 Y25C1A.2 Y25C1A.7 Y26D4A.17 Y26D4A.21 Y26D4A.3 Y26D4A.5 Y26E6A.3 Y26G10.1 Y26G10.4 Y26G10.5 Y26G10.6 Y27F2A.10 Y27F2A.11 Y27F2A.8 Y27F2A.9 Y2H9A.6 Y32B12A.5 Y32B12B.1 Y32B12B.2 Y32B12B.8
Y32B12C.1 Y32B12C.3 Y32F6B.9 Y32G9A.12 Y32G9A.2 Y32G9A.3 Y32G9A.5 Y32G9B.1 Y32H12A.8 Y32H12A.9 Y34B4A.2 Y34D9A.3 Y36E3A.2 Y37A1A.4 Y37A1B.4 Y37D8A.16 Y37D8A.25 Y37D8A.26 Y37D8A.29 Y37D8A.3 Y37D8A.8 Y37E11AL.12 Y37E11AL.9 Y37E11AM.2 Y37E11B.2
Y37E3.19 Y37E3.30 Y37F4.1 Y37F4.2 Y37F4.3 Y37F4.4 Y37F4.7 Y37F4.8 Y37H2A.10 Y37H2A.18 Y37H9A.2 Y38A10A.11 Y38A10A.2 Y38C1AA.19 Y38C1AB.3 Y38C1AB.7 Y38C1BA.4 Y38C9B.3 Y38E10A.1 Y38E10A.14 Y38E10A.2 Y38E10A.28 Y38E10A.3 Y38E10A.33 Y38E10A.9
Y38F1A.8 Y38F2AL.12 Y38F2AR.10 Y38H6A.1 Y38H6A.3 Y38H6A.5 Y38H6C.13 Y38H6C.18 Y38H6C.23 Y38H6C.24 Y38H6C.25 Y38H6C.4 Y38H6C.9 Y38H8A.12 Y38H8A.2 Y38H8A.7 Y39A1A.10 Y39A1A.17 Y39A1A.20 Y39A1A.21 Y39A1A.22 Y39A1A.27 Y39A1A.3 Y39A3A.2 Y39A3B.1
Y39A3B.3 Y39A3B.7 Y39A3CL.4 Y39A3CL.7 Y39B6A.34 Y39B6A.37 Y39B6A.43 Y39B6A.5 Y39B6A.69 Y39B6A.7 Y39B6A.9 Y39E4B.10 Y39E4B.13 Y39F10A.6 Y39F10C.3 Y39G10AR.11 Y39G10AR.32 Y39G8B.10 Y39G8B.13 Y39G8B.7 Y39H10A.1 Y39H10B.2 Y39H10B.3 Y40A1A.2 Y40B10A.11
Y40B10A.5 Y40B10B.1 Y40B1B.7 Y40C7B.4 Y40H7A.11 Y40H7A.2 Y40H7A.3 Y40H7A.4 Y41C4A.17 Y41C4A.21 Y41C4A.22 Y41D4A.7 Y41D4B.1 Y41D4B.11 Y41D4B.14 Y41E3.1 Y41E3.13 Y41E3.22 Y41E3.461 Y41E3.6 Y41G9A.6 Y42A5A.3 Y42G9A.3 Y42H9AR.4 Y42H9AR.5
Y43F11A.4 Y43F4A.3 Y43F8B.1 Y43F8B.10 Y43F8B.14 Y43F8B.15 Y43F8B.17 Y43F8B.18 Y43F8B.20 Y43F8B.22 Y43F8B.23 Y43F8B.24 Y43F8B.25 Y43F8B.28 Y43F8B.29 Y43F8B.7 Y43F8C.11 Y43F8C.15 Y43F8C.16 Y43F8C.17 Y43F8C.18 Y43F8C.23 Y43F8C.6 Y44A6B.3 Y44A6D.1
Y44A6D.3 Y44A6D.6 Y44A6D.7 Y44E3A.1 Y44E3A.7 Y44F5A.1 Y45F10A.7 Y45F10B.13 Y45F10B.59 Y45F10B.9 Y45F10C.2 Y45F10C.6 Y45F10D.14 Y45F10D.15 Y45F10D.16 Y45F10D.7 Y45F3A.1 Y45F3A.5 Y45F3A.8 Y45G12C.1 Y45G12C.16 Y45G12C.4 Y45G12C.6 Y45G5AM.4 Y45G5AM.9
Y46B2A.3 Y46B2A.4 Y46C8AL.11 Y46C8AM.1 Y46D2A.1 Y46D2A.3 Y46E12A.2 Y46E12A.5 Y46G5A.23 Y46G5A.29 Y46G5A.47 Y46H3C.7 Y46H3D.8 Y47A7.2 Y47D3A.1 Y47D3A.32 Y47D3A.34 Y47D3B.12 Y47D3B.3 Y47D7A.11 Y47D7A.13 Y47D7A.17 Y47D7A.18 Y47D7A.19 Y47D7A.2
Y47D7A.3 Y47D7A.7 Y47D9A.4 Y47D9A.7 Y47G6A.14 Y47G6A.32 Y47G6A.33 Y47G6A.5 Y47G7B.2 Y47H10A.4 Y47H10A.5 Y47H9A.1 Y47H9B.2 Y47H9C.12 Y47H9C.9 Y48A5A.3 Y48A6B.14 Y48A6B.8 Y48A6C.6 Y48A6C.8 Y48B6A.10 Y48B6A.5 Y48C3A.1 Y48D7A.1 Y48E1B.17
Y48E1C.4 Y48G10A.6 Y48G1A.1 Y48G1BM.6 Y48G1BM.7 Y48G8AL.12 Y48G8AL.16 Y48G8AL.7 Y48G8AR.2 Y48G8AR.3 Y48G8AR.8 Y48G9A.6 Y49A10A.2 Y49A3A.3 Y49A3A.4 Y49E10.16 Y49E10.21 Y49E10.25 Y49E10.29 Y49E10.30 Y49F6A.5 Y49F6B.13 Y49F6B.14 Y49F6B.6 Y49F6C.2
Y49F6C.6 Y49F6C.7 Y49G5B.1 Y4C6B.7 Y50C1A.2 Y50D4A.1 Y50D4A.10 Y50D4A.4 Y50D4A.5 Y50D4B.1 Y50D4C.12 Y50D7A.8 Y50E8A.11 Y50E8A.12 Y50E8A.5 Y51A2A.12 Y51A2A.16 Y51A2A.4 Y51A2A.5 Y51A2A.6 Y51A2B.16 Y51A2B.2 Y51A2B.8 Y51A2B.9 Y51A2D.21
Y51B9A.14 Y51B9A.6 Y51B9A.7 Y51F10.15 Y51F10.3 Y51H4A.1 Y51H4A.23 Y51H4A.6 Y51H4A.8 Y51H4A.935 Y51H4A.936 Y51H4A.937 Y51H4A.938 Y51H4A.941 Y51H7BR.4 Y51H7BR.7 Y51H7BR.8 Y51H7C.10 Y51H7C.12 Y51H7C.15 Y51H7C.41 Y52B11A.10 Y52B11A.11 Y52B11A.12 Y52B11A.18
Y52B11A.19 Y52B11A.20 Y52B11A.4 Y52B11B.1 Y52E8A.1 Y53C12A.10 Y53C12A.11 Y53C12A.6 Y53C12B.7 Y53F4B.1 Y53F4B.12 Y53F4B.14 Y53F4B.16 Y53F4B.17 Y53F4B.26 Y53F4B.39 Y53F4B.43 Y53F4B.5 Y53F4B.51 Y53F4B.62 Y53G8AL.1 Y53G8AL.3 Y53G8AL.4 Y53G8AM.2 Y53G8AM.4
Y53G8AM.6 Y53G8AM.7 Y53G8AR.1 Y53H1A.2 Y53H1A.7 Y53H1B.4 Y54B9A.1 Y54C5A.1 Y54E10A.13 Y54E10BL.3 Y54E2A.10 Y54E2A.8 Y54E5A.8 Y54F10AM.15 Y54F10BM.12 Y54F10BM.20 Y54F10BM.6 Y54F10BM.9 Y54G11A.1 Y54G11A.14 Y54G11A.19 Y54G11A.2 Y54G11A.4 Y54G11A.7 Y54G2A.16
Y54G2A.19 Y54G2A.28 Y54G2A.36 Y54G2A.44 Y54G2A.48 Y54G2A.49 Y54G2A.50 Y54G2A.52 Y54G2A.57 Y54G2A.72 Y54G2A.73 Y54G2A.76 Y54G9A.9 Y54H5A.2 Y55B1AR.2 Y55B1BL.2 Y55B1BR.6 Y55D5A.1 Y55D5A.2 Y55D9A.2 Y55F3AM.11 Y55F3AM.21 Y55F3AM.5 Y55F3BL.4 Y55F3BL.6
Y55F3BR.10 Y55F3BR.11 Y55F3C.9 Y55H10A.2 Y56A3A.22 Y56A3A.30 Y56A3A.31 Y56A3A.41 Y56A3A.6 Y56A3A.7 Y57A10A.14 Y57A10A.24 Y57A10A.27 Y57A10A.4 Y57A10A.5 Y57A10C.1 Y57A10C.11 Y57A10C.9 Y57E12AL.2 Y57E12B.1 Y57E12B.10 Y57E12B.11 Y57E12B.4 Y57G11A.4 Y57G11B.2
Y57G11B.223 Y57G11B.5 Y57G11B.6 Y57G11B.8 Y57G11C.1130 Y57G11C.1131 Y57G11C.1142 Y57G11C.1143 Y57G11C.1144 Y57G11C.20 Y57G11C.28 Y57G11C.30 Y57G11C.31 Y57G11C.38 Y57G11C.41 Y57G11C.43 Y57G11C.499 Y57G11C.52 Y57G11C.7 Y57G7A.11 Y58A7A.4 Y59A8B.19 Y59A8B.24 Y59A8B.26 Y59E9AL.8
Y59E9AR.1 Y59E9AR.7 Y59E9AR.8 Y59H11AM.1 Y59H11AR.10 Y59H11AR.3 Y5H2A.1 Y5H2A.4 Y60A3A.19 Y60A3A.21 Y60A3A.23 Y60A3A.24 Y60A3A.25 Y60A3A.8 Y60A9.1 Y60A9A.1 Y60C6A.2 Y61A9LA.12 Y61A9LA.3 Y61A9LA.4 Y61A9LA.7 Y61B8A.6 Y62E10A.19 Y62E10A.20 Y62E10A.23
Y62F5A.9 Y62H9A.1 Y62H9A.10 Y62H9A.11 Y62H9A.12 Y62H9A.14 Y62H9A.15 Y62H9A.2 Y62H9A.3 Y62H9A.4 Y62H9A.7 Y62H9A.8 Y62H9A.9 Y64G10A.1 Y64G10A.10 Y64G10A.2 Y65A5A.24 Y65B4BL.7 Y66A7A.9 Y66C5A.2 Y66D12A.1 Y66D12A.16 Y66D12A.21 Y66D12A.30 Y66D12A.8
Y66H1A.8 Y67A10A.11 Y67A10A.2 Y67A10A.7 Y67A6A.1 Y67D8B.1 Y67D8B.2 Y67D8B.3 Y67D8C.2 Y67D8C.22 Y67D8C.6 Y67H2A.2 Y68A4A.10 Y68A4B.3 Y69A2AR.1 Y69A2AR.22 Y69A2AR.24 Y69A2AR.28 Y69A2AR.46 Y69A2AR.47 Y69A2AR.50 Y69A2AR.51 Y69H2.1 Y69H2.15 Y69H2.17
Y69H2.3 Y6B3B.1 Y6B3B.3 Y6B3B.7 Y6D1A.1 Y6E2A.5 Y6E2A.7 Y6G8.14 Y6G8.15 Y6G8.16 Y6G8.5 Y6G8.6 Y6G8.8 Y70C5B.1 Y70C5B.2 Y70C5C.1 Y70G10A.4 Y71A12B.10 Y71A12B.12 Y71A12B.15 Y71A12B.2 Y71A12B.23 Y71A12B.24 Y71A12B.25 Y71A12B.3
Y71F9AL.12 Y71F9AL.8 Y71F9AL.9 Y71F9AM.8 Y71F9AR.10 Y71F9AR.4 Y71F9B.24 Y71G12A.5 Y71G12B.2 Y71G12B.23 Y71G12B.32 Y71G12B.33 Y71G12B.35 Y71G12B.5 Y71H2AL.2 Y71H2AL.4 Y71H2AM.29 Y71H2B.11 Y71H2B.4 Y71H2B.5 Y71H2B.8 Y72A10A.1 Y73B3A.11 Y73B3A.20 Y73B3A.7
Y73B3A.8 Y73B3B.1 Y73B3B.3 Y73B6BL.22 Y73B6BL.270 Y73B6BL.288 Y73B6BL.44 Y73C8B.1 Y73C8B.2 Y73C8B.5 Y73C8B.9 Y73C8C.10 Y73C8C.12 Y73C8C.3 Y73C8C.4 Y73E7A.1 Y73E7A.8 Y73F4A.2 Y73F8A.10 Y73F8A.1159 Y73F8A.13 Y73F8A.15 Y73F8A.22 Y73F8A.23 Y73F8A.32
Y73F8A.35 Y73F8A.36 Y73F8A.5 Y74C10AR.2 Y75B12B.11 Y75B12B.13 Y75B12B.3 Y75B12B.8 Y75B8A.10 Y75B8A.13 Y75B8A.19 Y75B8A.28 Y75B8A.31 Y75B8A.32 Y75B8A.33 Y75B8A.34 Y75B8A.37 Y75B8A.44 Y75B8A.63 Y75B8A.7 Y75D11A.1 Y75D11A.2 Y75D11A.6 Y76B12C.3 Y76B12C.6
Y76B12C.9 Y77E11A.12 Y77E11A.23 Y77E11A.3 Y77E11A.7 Y77E11A.8 Y79H2A.12 Y7A5A.10 Y7A5A.13 Y7A5A.2 Y7A5A.20 Y7A5A.5 Y7A5A.6 Y7A5A.7 Y7A5A.8 Y7A5A.9 Y81B9A.2 Y81B9A.3 Y81B9A.4 Y81G3A.1 Y81G3A.2 Y81G3A.6 Y82E9BL.1 Y82E9BL.12 Y82E9BL.18
Y82E9BL.19 Y82E9BL.2 Y82E9BL.3 Y82E9BL.6 Y82E9BR.1 Y82E9BR.10 Y82E9BR.19 Y82E9BR.20 Y82E9BR.6 Y82E9BR.7 Y82E9BR.8 Y82E9BR.9 Y87G2A.1 Y87G2A.18 Y87G2A.19 Y87G2A.20 Y87G2A.25 Y8A9A.3 Y8A9A.4 Y92H12A.5 Y92H12BL.6 Y92H12BR.2 Y92H12BR.3 Y94H6A.2 Y95D11A.1
Y95D11A.3 Y95D11A.5 Y97E10AL.1 Y97E10AR.4 Y97E10AR.6 Y97E10C.1 Y9C12A.1 Y9C2UA.1 Y9C9A.13 Y9D1A.2 yju-2 yop-1 ZC116.5 ZC123.1 ZC13.10 ZC13.2 ZC132.11 ZC132.9 ZC15.1 ZC15.10 ZC15.3 ZC15.5 ZC178.2 ZC190.10 ZC190.2
ZC190.5 ZC190.6 ZC196.2 ZC196.3 ZC196.4 ZC196.5 ZC196.8 ZC196.9 ZC204.12 ZC204.13 ZC204.17 ZC204.6 ZC21.10 ZC21.6 ZC239.20 ZC239.21 ZC250.4 ZC262.1 ZC262.10 ZC262.13 ZC262.2 ZC262.4 ZC302.3 ZC317.2 ZC317.6
ZC328.3 ZC328.5 ZC328.8 ZC334.12 ZC334.13 ZC376.8 ZC395.11 ZC395.4 ZC404.1 ZC404.15 ZC404.16 ZC412.10 ZC412.8 ZC412.9 ZC434.10 ZC434.3 ZC443.7 ZC449.1 ZC449.2 ZC449.4 ZC449.5 ZC449.7 ZC449.8 ZC477.2 ZC477.3
ZC477.4 ZC487.1 ZC487.2 ZC513.14 ZC513.2 ZC518.8 ZC53.1 ZC53.2 ZC53.4 ZC581.10 ZC84.7 zig-13 zig-9 ZK1010.12 ZK1010.2 ZK105.11 ZK105.12 ZK105.13 ZK105.14 ZK105.5 ZK105.6 ZK1053.1 ZK1053.3 ZK1053.4 ZK1053.7
ZK1055.2 ZK1055.6 ZK1067.3 ZK1073.2 ZK1086.2 ZK1086.3 ZK1098.6 ZK112.4 ZK112.5 ZK1127.13 ZK1127.3 ZK1127.4 ZK1225.1 ZK1236.5 ZK1236.9 ZK1240.11 ZK1240.2 ZK1240.4 ZK1248.19 ZK1248.4 ZK1248.5 ZK1290.1 ZK1290.10 ZK1290.11 ZK1290.13
ZK1290.14 ZK1290.15 ZK1290.7 ZK1307.8 ZK1307.9 ZK131.11 ZK1320.13 ZK1320.3 ZK1320.5 ZK1321.1 ZK1321.4 ZK154.1 ZK154.4 ZK154.6 ZK177.11 ZK177.2 ZK180.8 ZK185.1 ZK185.3 ZK218.11 ZK218.3 ZK218.4 ZK218.5 ZK218.7 ZK228.1
ZK228.10 ZK228.13 ZK250.14 ZK250.2 ZK262.19 ZK262.2 ZK262.20 ZK262.4 ZK262.8 ZK262.9 ZK265.7 ZK285.2 ZK287.9 ZK328.6 ZK353.10 ZK353.3 ZK353.9 ZK355.8 ZK377.15 ZK380.2 ZK380.4 ZK380.5 ZK381.62 ZK39.10 ZK402.1
ZK402.2 ZK402.3 ZK402.5 ZK418.10 ZK418.11 ZK418.13 ZK470.14 ZK470.6 ZK484.3 ZK512.1 ZK512.10 ZK512.11 ZK512.7 ZK54.3 ZK546.19 ZK546.2 ZK593.3 ZK616.2 ZK616.3 ZK617.26 ZK622.4 ZK622.5 ZK632.10 ZK632.2 ZK632.9
ZK637.14 ZK637.15 ZK637.4 ZK643.5 ZK643.6 ZK652.8 ZK662.6 ZK666.1 ZK666.11 ZK666.12 ZK666.14 ZK666.15 ZK673.11 ZK673.4 ZK675.4 ZK678.3 ZK682.7 ZK686.6 ZK688.1 ZK688.4 ZK688.7 ZK697.1 ZK697.14 ZK742.6 ZK757.1
ZK757.10 ZK783.7 ZK792.12 ZK792.4 ZK792.7 ZK795.2 ZK813.3 ZK813.4 ZK816.1 ZK816.3 ZK822.10 ZK822.9 ZK849.1 ZK856.14 ZK856.16 ZK856.18 ZK856.19 ZK856.4 ZK858.5 ZK892.5 ZK892.6 ZK897.10 ZK899.1 ZK899.2 ZK899.3
ZK899.5 ZK899.7 ZK909.6 ZK930.5 ZK938.10 ZK938.11 ZK938.12 ZK945.4 ZK994.6 ztf-31 ztf-9
